Organism: Homo sapiens
Source: miEAA, GO Annotations indirect mature

microRNAs (13):
- hsa-miR-4267
- hsa-miR-7977
- hsa-miR-214-5p
- hsa-miR-4660
- hsa-miR-335-5p
- hsa-miR-6876-5p
- hsa-miR-1301-3p
- hsa-miR-4476
- hsa-miR-6847-3p
- hsa-miR-5047
- hsa-miR-6514-3p
- hsa-miR-651-5p
- hsa-miR-6811-3p

microRNA set: chitinase activity (GO:0004568)
